Organism: Homo sapiens
Source: Harmonizome dataset GeneRIF Biological Term Annotations
Set type: biological term
Association: gene-biological term associations from literature-supported statements describing functions of genes
Measurement: association by literature curation

Genes (10):
KMT2D RUNX1 AKT1 SMARCC1 PML SMARCB1 KMT2C PBRM1 SMARCA4 RB1

Gene set: ini1
